Organism: Mus musculus
Source: Gene Ontology annotations
Aspect: molecular function
Evidence codes: IBA biological aspect of ancestor; IEA electronic annotation; ISO sequence orthology; ISS sequence or structural similarity

Genes annotated directly (1):
- Pigl (phosphatidylinositol glycan anchor biosynthesis, class L): enables, IEA; ISS; IBA; ISO

GO term: N-acetylglucosaminylphosphatidylinositol deacetylase activity
Catalysis of the reaction: N-acetyl-D-glucosaminylphosphatidylinositol + H2O = D-glucosaminylphosphatidylinositol + acetate. This reaction is the second step of the biosynthesis of glycosylphosphatidylinositol (GPI), used to anchor various eukaryotic proteins to the cell-surface membrane.
Identifier: GO:0000225
Parent terms: is a hydrolase activity, acting on carbon-nitrogen (but not peptide) bonds, in linear amides; is a deacetylase activity
